# pulmonary alveolar microlithiasis

Organism: Danio rerio
Source: Alliance of Genome Resources disease annotations
Evidence codes: IEA electronic annotation

A lung disease that is characterized the accumulation of tiny fragments of calcium phosphate gradually accumulate in the alveoli of the lungs.

Associated genes (2):
- slc34a2a (solute carrier family 34 member 2a): implicated via orthology, IEA based on SLC34A2 (Hsa)
- slc34a2b (solute carrier family 34 member 2b): implicated via orthology, IEA based on SLC34A2 (Hsa)

Identifier: DOID:12117
Synonyms: SLC34A2-related condition
Parent terms: is a calcinosis; is a lung disease
